# speech

Organism: Homo sapiens
Source: Harmonizome dataset GeneRIF Biological Term Annotations
Set type: biological term
Association: gene-biological term associations from literature-supported statements describing functions of genes
Measurement: association by literature curation

Genes (27):
- ARID1B (AT-rich interaction domain 1B)
- BST1 (bone marrow stromal cell antigen 1)
- CD38 (CD38 molecule)
- CNTNAP2 (contactin associated protein 2)
- CYP19A1 (cytochrome P450 family 19 subfamily A member 1)
- DISC1 (DISC1 scaffold protein)
- DPYD (dihydropyrimidine dehydrogenase)
- DYX8 (dyslexia susceptibility 8)
- FOXG1 (forkhead box G1)
- FOXP1 (forkhead box P1)
- FOXP2 (forkhead box P2)
- GJB2 (gap junction protein beta 2)
- GJB6 (gap junction protein beta 6)
- GRM7 (glutamate metabotropic receptor 7)
- HNRNPU (heterogeneous nuclear ribonucleoprotein U)
- MBD5 (methyl-CpG binding domain protein 5)
- MECP2 (methyl-CpG binding protein 2)
- OTOG (otogelin)
- OTOGL (otogelin like)
- PAX6 (paired box 6)
- PLAUR (plasminogen activator, urokinase receptor)
- RELN (reelin)
- SETBP1 (SET binding protein 1)
- SLC6A8 (solute carrier family 6 member 8)
- SRPX2 (sushi repeat containing protein X-linked 2)
- STAG2 (STAG2 cohesin complex component)
- XIAP (X-linked inhibitor of apoptosis)
